# positive regulation of circadian sleep/wake cycle, REM sleep

Organism: Mus musculus
Source: Gene Ontology annotations
Aspect: biological process
Evidence codes: IEA electronic annotation; ISO sequence orthology

Any process that activates or increases the duration or quality of rapid eye movement (REM) sleep.

Genes annotated directly (3):
- Pmch (pro-melanin-concentrating hormone): involved in, ISO
- Uts2 (urotensin 2): involved in, ISO; IEA
- Uts2r (urotensin 2 receptor): involved in, ISO

Identifier: GO:0046005
Synonyms: positive regulation of REM sleep; up regulation of circadian sleep/wake cycle, REM sleep; up-regulation of circadian sleep/wake cycle, REM sleep; upregulation of circadian sleep/wake cycle, REM sleep
Parent terms: is a regulation of circadian sleep/wake cycle, REM sleep; is a positive regulation of circadian sleep/wake cycle, sleep
Regulates: positively regulates circadian sleep/wake cycle, REM sleep
